Disease: KINSSHIP syndrome
Species: Rattus norvegicus
Database: Alliance of Genome Resources disease annotations
Description: A syndrome characterized by developmental delay, impaired intellectual development, seizures, mesomelic dysplasia, dysmorphic facial features, horseshoe or hypoplastic kidney, and failure to thrive that has material basis in heterozygous mutation in the AFF3 gene on chromosome 2q11.2.
Identifier: DOID:0112383
Synonyms: AFF3-RELATED CONDITION; horseshoe KIdney, Nievergelt/Savarirayan mesomelic dysplasia, Seizures, Hypertrichosis, impaired Intellectual development, Pulmonary involvement; KINS; MESOMELIC DYSPLASIA, AFF3-RELATED; MESOMELIC DYSPLASIA, STEICHEN-GERSDORF TYPE
Parent terms: is a autosomal dominant disease; is a intellectual disability; is a epilepsy; is a syndrome; is a Developmental Disabilities; is a Mesomelic Dysplasia
Evidence codes: IEA electronic annotation

Associated genes (1):
- Aff3 (ALF transcription elongation factor 3): implicated via orthology, IEA based on AFF3 (Hsa), Aff3 (Mmu)
